# normal vegetative cell population growth (part 1 of 3)

Organism: Schizosaccharomyces pombe
Source: PomBase single-locus phenotype annotations
Further genes annotated only to more specific terms: 724

A cell population phenotype in which a population of cells grows normally (i.e. indistinguishably from wild type) in the vegetative growth phase of the life cycle. Cell population growth refers to an increase in the number of cells in the population as individual cells grow and divide.

Genes whose perturbation gives this phenotype (519):
- abc1: abc1delta (deletion, cell growth assay) PMID:9037770
- orc1: cdc30-2H4 (unknown, Not assayed or wild type, cell growth assay) PMID:18667534; orc1-S6D,S9D (amino_acid_mutation, Not assayed or wild type, cell growth assay) PMID:21712547; orc1-S6A,S9A (amino_acid_mutation, Not assayed or wild type, cell growth assay) PMID:21712547
- ctt1: ctt1delta (deletion, cell growth assay) PMID:36174923; ctt1delta (deletion, cell growth assay) PMID:10380645
- fkh1: fkh1+ (wild_type, Overexpression, cell growth assay) PMID:11335722; fkh1delta (deletion, cell growth assay) PMID:38269097
- stm1 (G-protein-coupled receptor Stm1): stm1delta (deletion, cell growth assay) PMID:11461899
- snR3: snR3delta (deletion, cell growth assay) PMID:15716270
- hob1: hob1delta (deletion, microscopy) PMID:12569356; hob1delta (deletion, cell growth assay) PMID:15615784
- rfc2: rfc2-N66 (amino_acid_mutation, Not assayed or wild type, cell growth assay) PMID:9862966; rfc2-A172 (amino_acid_mutation, Not assayed or wild type, cell growth assay) PMID:9862966
- orc2: orp2-2 (unknown, Not assayed or wild type, cell growth assay) PMID:18667534
- pku70: pku70delta (deletion, cell growth assay) PMID:11226171
- klp5: klp5-Q582P (amino_acid_mutation, Not assayed or wild type, cell growth assay) PMID:31427431; klp5-D843G (amino_acid_mutation, Not assayed or wild type, cell growth assay) PMID:31427431; klp5delta (deletion, cell growth assay) PMID:31427431
- scd1: scd1delta (deletion, cell growth assay) PMID:7923372
- cwf15: cwf15-DAmP (fusion_or_chimera, Not assayed or wild type, cell growth assay) PMID:28446597
- sgt1: sgt1+ (wild_type, Knockdown, cell growth assay) PMID:16408318
- twf1: twf1delta (deletion, cell growth assay) PMID:15743909
- atf1: atf1delta (deletion, cell growth assay) PMID:9585505; atf1delta (deletion, cell growth assay) PMID:11460168
- acp2: acp2+ (wild_type, Overexpression, cell growth assay) PMID:16866873; acp2delta (deletion, cell growth assay) PMID:15743909
- spp1: spp1-21 (unknown, Not assayed or wild type, cell growth assay) PMID:11160827
- rpt2: mts2-1 (unknown, Not assayed or wild type, cell growth assay) PMID:12553909
- mdn1: mdn1-A1 (amino_acid_mutation, Not assayed or wild type, cell growth assay) PMID:27667686; mdn1-R6-1 (amino_acid_mutation, Not assayed or wild type, cell growth assay) PMID:27667686; mdn1-R2 (amino_acid_mutation, Not assayed or wild type, cell growth assay) PMID:27667686; 2 more
- eaf1 (RNA polymerase II transcription elongation factor Eaf1): eaf1(158-251) (partial_amino_acid_deletion, Not assayed or wild type, cell growth assay) PMID:29032152
- rsv1: rsv1delta (deletion, cell growth assay) PMID:17927811
- wtf15: wtf15-GFP::GBP-DUB (other, Ectopic, cell growth assay) PMID:38097609
- rho1: rho1-A62T (amino_acid_mutation, Not assayed or wild type, cell growth assay) PMID:36854376; rho1-C199S (amino_acid_mutation, Overexpression, cell growth assay) PMID:9491802; rho1-Q64L,C199S (amino_acid_mutation, Overexpression, cell growth assay) PMID:9491802
- dak1: dak1delta (deletion, cell growth assay) PMID:20396879
- mcs6: mcs6-S165A (amino_acid_mutation, Not assayed or wild type, cell growth assay) PMID:22508988
- obr1: obr1delta (deletion, cell growth assay) PMID:1448080; obr1delta (deletion, cell growth assay) PMID:36174923
- tsc2: tsc2delta (deletion, cell growth assay) PMID:23813957
- gls2: gls2delta (deletion, cell growth assay) PMID:30389790
- cdc20: cdc20-M10 (unknown, Not assayed or wild type, cell growth assay) PMID:18667534
- cdc27: cdc27-D3 (partial_amino_acid_deletion, Not assayed or wild type, cell growth assay) PMID:15576681; cdc27-D1 (partial_amino_acid_deletion, Not assayed or wild type, cell growth assay) PMID:15576681; cdc27-Q1 (amino_acid_mutation, Not assayed or wild type, cell growth assay) PMID:15579205; 2 more
- npp106: npp106delta (deletion, cell growth assay) PMID:9372936
- ire1: ire1delta (deletion, cell growth assay) PMID:38360270
- san1: san1delta (deletion, cell growth assay) PMID:24497846
- dsc1: dsc1delta (deletion, cell growth assay) PMID:25918164; dsc1-L675D (amino_acid_mutation, Not assayed or wild type, cell growth assay) PMID:25918164
- rif1 (telomere length regulator Rif1): rif1-PP1 (amino_acid_mutation, Not assayed or wild type, cell growth assay) PMID:24656819; rif1-PP1 (amino_acid_mutation, Not assayed or wild type, cell growth assay) PMID:29774234; rif1-12D (amino_acid_mutation, Not assayed or wild type, cell growth assay) PMID:24656819; 5 more
- dis3: dis3-54 (amino_acid_mutation, Not assayed or wild type, cell growth assay) PMID:12376568
- aah1: aah1delta (deletion, cell growth assay) PMID:40668835
- ssm4: ssm4delta (deletion, cell growth assay) PMID:9167972
- doa10 (ubiquitin ligase Doa10): doa10delta (deletion, cell growth assay) PMID:24497846
- tea4 (tip elongation aberrant protein Tea4): tea4delta (deletion, cell growth assay) PMID:15809031; tea4delta (deletion, cell growth assay) PMID:15936270; tea4delta (deletion, cell growth assay) PMID:39156640
- tdp1: tdp1delta (deletion, cell growth assay) PMID:22730331
- plt1: plt1delta (deletion, cell growth assay) PMID:35012333
- rnp24 (RNA-binding protein Rnp24): rnp24delta (deletion, cell growth assay) PMID:8598051
- ppb1: ppb1delta (deletion, cell growth assay) PMID:15657058; ppb1delta (deletion, cell growth assay) PMID:9427748; ppb1::ura4+ (disruption, Null, cell growth assay) PMID:7983142
- hul5 (ubiquitin-protein ligase E3): hul5delta (deletion, cell growth assay) PMID:24497846
- gef3: gef3delta (deletion, cell growth assay) PMID:24947517
- gas5: gas5delta (deletion, cell growth assay) PMID:38511077
- hhp1: hhp1-R261E (amino_acid_mutation, Not assayed or wild type, cell growth assay) PMID:29742018; hhp1-K40R (amino_acid_mutation, Not assayed or wild type, cell growth assay) PMID:39387272; hhp1delta (deletion, cell growth assay) PMID:39387272; 2 more
- hst4: hst4deltaT2 (partial_amino_acid_deletion, Not assayed or wild type, cell growth assay) PMID:34608864
- slx8: slx8-1 (unknown, Not assayed or wild type, cell growth assay) PMID:26537787; slx8-29 (unknown, Not assayed or wild type, cell growth assay) PMID:22730331; slx8-29 (unknown, Not assayed or wild type, cell growth assay) PMID:26221037
- gga21: gga21delta (deletion, cell growth assay) PMID:27974503
- nuf2: nuf2-2 (unknown, Not assayed or wild type, cell growth assay) PMID:21712547
- fft2: fft2delta (deletion, cell growth assay) PMID:28218250
- pol5: pol5+ (wild_type, Overexpression, cell growth assay) PMID:16816948
- ctp1: ctp1-T89A (amino_acid_mutation, Not assayed or wild type, cell growth assay) PMID:19804756; ctp1-T79A (amino_acid_mutation, Not assayed or wild type, cell growth assay) PMID:19804756; ctp1-T78A (amino_acid_mutation, Not assayed or wild type, cell growth assay) PMID:19804756; 5 more
- cpc2 (40S ribosomal protein RACK1): cpc2+ (wild_type, Overexpression, cell growth assay) PMID:10805744; cpc2delta (deletion, cell growth assay) PMID:11263963
- nup132: nup132delta (deletion, cell growth assay) PMID:26221037
- yop1 (ER membrane protein DP1/Yop1): yop1delta (deletion, cell growth assay) PMID:37553386
- pst1: pst1-2 (unknown, Not assayed or wild type, cell growth assay) PMID:17450151
- ams2: ams2delta (deletion, cell growth assay) PMID:26152587; ams2delta (deletion, cell growth assay) PMID:23267073
- rpb2: rpb2-m203 (amino_acid_mutation, Not assayed or wild type, cell growth assay) PMID:15947136
- mrc1: mrc1delta (deletion, cell growth assay) PMID:22024164; mrc1delta (deletion, cell growth assay) PMID:11715017; mrc1-3A (amino_acid_mutation, Not assayed or wild type, cell growth assay) PMID:22024164
- cft1: cft1-C823R (amino_acid_mutation, Not assayed or wild type, cell growth assay) PMID:35012333
- exo1 (exonuclease I Exo1): exo1delta (deletion, cell growth assay) PMID:18854158; exo1delta (deletion, cell growth assay) PMID:29774234; exo1delta (deletion, cell growth assay) PMID:38718864; 1 more
- rec8: rec8-Asp-Cter (amino_acid_deletion_and_mutation, Not assayed or wild type, cell growth assay) PMID:23348717
- cut8 (nuclear proteasome tethering factor Cut8): cut8delta (deletion, cell growth assay) PMID:21091378
- pdf1: pdf1-D245A (amino_acid_mutation, Not assayed or wild type, cell growth assay) PMID:15075260; pdf1-S125A (amino_acid_mutation, Not assayed or wild type, cell growth assay) PMID:15075260
- nhe1: nhe1-R77A (amino_acid_mutation, Not assayed or wild type, cell growth assay) PMID:30996236; nhe1-E74A (amino_acid_mutation, Not assayed or wild type, cell growth assay) PMID:30996236; nhe1-REL6 (amino_acid_mutation, Not assayed or wild type, cell growth assay) PMID:30996236; 1 more
- pfh1: pfh1-R20 (nucleotide_mutation, Not assayed or wild type, cell growth assay) PMID:12409464; pfh1-R23 (nucleotide_mutation, Not assayed or wild type, cell growth assay) PMID:12409464
- cph1: cph1delta (deletion, cell growth assay) PMID:28218250; cph1delta (deletion, cell growth assay) PMID:17450151
- alg10: alg10delta (deletion, cell growth assay) PMID:30389790
- fft1 (histone chaperone/ATP-dependent chromatin remodeller Fft1): fft1delta (deletion, cell growth assay) PMID:28218250
- ole1: ole1+ (wild_type, Knockdown, cell growth assay) PMID:42562571
- rsa4 (ribosome biogenesis protein Rsa4): rsa4-E105D (amino_acid_mutation, Not assayed or wild type, cell growth assay) PMID:27667686
- myo52: myo52delta (deletion, cell growth assay) PMID:30201262
- ght7: ght7delta (deletion, cell growth assay) PMID:35781263
- grn1: grn1-deltaCC (partial_amino_acid_deletion, Not assayed or wild type, cell growth assay) PMID:16251348
- ght6: ght6delta (deletion, cell growth assay) PMID:35781263
- sde2: ubi4-GGKGG-sde2-C (fusion_or_chimera, Not assayed or wild type, cell growth assay) PMID:28947618; ned8-GGKGG-sde2-C (fusion_or_chimera, Not assayed or wild type, cell growth assay) PMID:28947618
- tea1: tea1delta (deletion, cell growth assay) PMID:39156640
- shk2: shk2delta (deletion, cell growth assay) PMID:9660818
- cid16: cid16delta (deletion, cell growth assay) PMID:39333464
- cid12: cid12delta (deletion, cell growth assay) PMID:16738311
- mis4: mis4-L296F (amino_acid_mutation, Not assayed or wild type, cell growth assay) PMID:39916665; mis4-236 (amino_acid_mutation, Not assayed or wild type, cell growth assay) PMID:39916665; mis4-450 (amino_acid_mutation, Not assayed or wild type, cell growth assay) PMID:39916665; 2 more
- ned1: ned1-1 (amino_acid_mutation, Not assayed or wild type, cell growth assay) PMID:12376568
- cdc23: cdc23-M36 (amino_acid_mutation, Not assayed or wild type, cell growth assay) PMID:30759238
- mti2 (translation initiation factor IF-2Mt): mti2delta (deletion, cell growth assay) PMID:40427588; mti2delta-insertion (partial_amino_acid_deletion, Knockdown, cell growth assay) PMID:40427588
- rpb9: rpb9-1-74 (partial_amino_acid_deletion, Not assayed or wild type, cell growth assay) PMID:33775921
- nse3: nse3-F147A (amino_acid_mutation, Not assayed or wild type, cell growth assay) PMID:21364888; nse3-F235A (amino_acid_mutation, Not assayed or wild type, cell growth assay) PMID:21364888; nse3-Y264A (amino_acid_mutation, Not assayed or wild type, cell growth assay) PMID:21364888
- ste4: ste4delta (deletion, cell growth assay) PMID:8816472
- ski2: ski2delta (deletion, cell growth assay) PMID:39333464
- rap1: rap1-7E (amino_acid_mutation, Not assayed or wild type, cell growth assay) PMID:31131414; rap1delta (deletion, cell growth assay) PMID:29774234; rap1-7A (amino_acid_mutation, Not assayed or wild type, cell growth assay) PMID:31131414
- spb70: spb70-U13 (unknown, Not assayed or wild type, cell growth assay) PMID:15314153; spb70-U01 (amino_acid_mutation, Not assayed or wild type, cell growth assay) PMID:15314153; spb70-U12 (amino_acid_mutation, Not assayed or wild type, cell growth assay) PMID:15314153; 5 more
- cbh2: cbh2delta (deletion, cell growth assay) PMID:17112379
- sfc4: sfc4-hmt5 (unknown, Not assayed or wild type, cell growth assay) PMID:29330317
- dim1: dim1-DAmP (fusion_or_chimera, Not assayed or wild type, cell growth assay) PMID:28446597
- bag101: bag101delta (deletion, cell growth assay) PMID:24497846
- tad3: tad3-hmt3 (unknown, Not assayed or wild type, cell growth assay) PMID:29330317
- rpc34: rpc34-hmt4 (unknown, Not assayed or wild type, cell growth assay) PMID:29330317
- bdf2: bdf2-Y430F (amino_acid_mutation, Not assayed or wild type, cell growth assay) PMID:35194019; bdf2-CRBD2 (partial_amino_acid_deletion, Not assayed or wild type, cell growth assay) PMID:35194019; bdf2-Y268F (amino_acid_mutation, Not assayed or wild type, cell growth assay) PMID:35194019; 4 more
- sul2: sul2delta (deletion, cell growth assay) PMID:34279603
- rad55: rad55delta (deletion, cell growth assay) PMID:10430583
- gmh2: gmh2::ura4 (disruption, Not assayed or wild type, cell growth assay) PMID:9839953
- sul1: sul1delta (deletion, cell growth assay) PMID:34279603
- inp53 (inositol polyphosphate phosphatase): inp53delta (deletion, cell growth assay) PMID:29975157
- ltc1: ltc1delta (deletion, cell growth assay) PMID:32320462
- maa1: glu1-NS176 (partial_amino_acid_deletion, Not assayed or wild type, cell growth assay) PMID:39502420
- cut1: cut1-693 (amino_acid_mutation, Not assayed or wild type, cell growth assay) PMID:30072439
- swi6: swi6delta (deletion, cell growth assay) PMID:26510788
- prp16 (ATP-dependent RNA helicase Prp16): prp16-DAmP (fusion_or_chimera, Overexpression, cell growth assay) PMID:28446597; prp16-G515A (amino_acid_mutation, Not assayed or wild type, cell growth assay) PMID:30810475
- scs2: scs2delta (deletion, cell growth assay) PMID:37553386
- nak1: nak1+ (wild_type, Overexpression, cell growth assay) PMID:12427731; nak1+ (wild_type, Overexpression, cell growth assay) PMID:15615784
- htb1 (histone H2B Htb1): htb1-G52D (amino_acid_mutation, Not assayed or wild type, cell growth assay) PMID:40402811; htb1-F69L (amino_acid_mutation, Not assayed or wild type, cell growth assay) PMID:38718864; htb1-G103W (amino_acid_mutation, Not assayed or wild type, cell growth assay) PMID:38718864; 24 more
- bch1: bch1delta (deletion, cell growth assay) PMID:39540318
- rgf1: rgf1delta (deletion, cell growth assay) PMID:39540318
- cki1: cki1+ (wild_type, Overexpression, cell growth assay) PMID:8163505; cki1delta298 (partial_amino_acid_deletion, Not assayed or wild type, cell growth assay) PMID:8163505; cki1::ura4+ (disruption, Null, cell growth assay) PMID:8163505
- rpb1: rpb1-CTD-S5A(r2-r29) (amino_acid_mutation, Not assayed or wild type, cell growth assay) PMID:35012333; rpb1-CTD-Y1F (amino_acid_mutation, Not assayed or wild type, cell growth assay) PMID:32282918; rpb1-CTD-P6A(r2-r29-2) (amino_acid_mutation, Not assayed or wild type, cell growth assay) PMID:35012333; 2 more
- nrs1: nrs1-hmt1 (unknown, Not assayed or wild type, cell growth assay) PMID:29330317
- psu1: psu1-1 (amino_acid_mutation, Not assayed or wild type, cell growth assay) PMID:38633868
- SPOM_SPCC613.03: ssp120delta (deletion, cell growth assay) PMID:41203586
- bsu1: bsu1delta (deletion, cell growth assay) PMID:8675019; car1-5 (unknown, cell growth assay) PMID:8675019; car1-2 (unknown, cell growth assay) PMID:8675019
- sea4: sea4delta (deletion, cell growth assay) PMID:33534698
- pabp: pabpdelta (deletion, cell growth assay) PMID:12112233
- ppr8: ppr8delta (deletion, cell growth assay) PMID:27886462
- dri1: dri1delta (deletion, cell growth assay) PMID:38269097
- iss1 (fip1-like pre-mRNA polyadenylation factor): iss1-deltaC38 (partial_amino_acid_deletion, Not assayed or wild type, cell growth assay) PMID:32101745
- slx4: slx4delta (deletion, cell growth assay) PMID:14528010
- bag102: bag102delta (deletion, cell growth assay) PMID:24497846
- rep1: rep1delta (deletion, cell growth assay) PMID:8168486
- hht1: hht1delta (deletion, cell growth assay) PMID:32152323
- dcp1: dcp1-P69S (amino_acid_mutation, Not assayed or wild type, cell growth assay) PMID:15671491; dcp1-L74S (amino_acid_mutation, Not assayed or wild type, cell growth assay) PMID:15671491
- snu1: snu1-5'-extension (nucleotide_insertion, Not assayed or wild type, cell growth assay) PMID:8665408
- rga7: rga7+ (wild_type, Overexpression, cell growth assay) PMID:11737264
- atg13: atg13delta (deletion, cell growth assay) PMID:38269097
- mre11: mre11-L154D (amino_acid_mutation, Not assayed or wild type, cell growth assay) PMID:18854158; mre11-L77K (amino_acid_mutation, Not assayed or wild type, cell growth assay) PMID:18854158; mre11-P93S (amino_acid_mutation, Not assayed or wild type, cell growth assay) PMID:9826747; 1 more
- clc1: clc1-232 (unknown, Not assayed or wild type, cell growth assay) PMID:27974503
- sap14: sap14delta (deletion, cell growth assay) PMID:28446597
- pob1: pob1-664 (unknown, Not assayed or wild type, cell growth assay) PMID:10436025
- wtf5: wtf5-GFP::GBP-DUB (other, Ectopic, cell growth assay) PMID:38097609
- gms1: gms1delta (deletion, cell growth assay) PMID:9125114; gms1- (unknown, Not assayed or wild type, cell growth assay) PMID:8782411
- rpn12: rpn12-1 (unknown, Not assayed or wild type, cell growth assay) PMID:12553909
- spo5: spo5delta (deletion, cell growth assay) PMID:16896214
- php5: php5delta (deletion, cell growth assay) PMID:9372932
- pxl1: pxl1-P18A+AxxA6 (amino_acid_mutation, Not assayed or wild type, cell growth assay) PMID:35108037; pxl1-P18A (amino_acid_mutation, Not assayed or wild type, cell growth assay) PMID:35108037; pxl1-AxxA6 (amino_acid_mutation, Not assayed or wild type, cell growth assay) PMID:35108037
- SPOM_SPAC24B11.05: ifn1-D11A (amino_acid_mutation, Overexpression, cell growth assay) PMID:41744897
- fic1: fic1delta (deletion, cell growth assay) PMID:26702831
- sce3: sce3delta (deletion, cell growth assay) PMID:9254700
- scm3: scm3-CT-4A (amino_acid_deletion_and_mutation, Ectopic, cell growth assay) PMID:38084929; scm3-CYS (partial_amino_acid_deletion, Ectopic, cell growth assay) PMID:38084929; scm3-4A (amino_acid_mutation, Ectopic, cell growth assay) PMID:38084929; 1 more
- eso1: eso1-G799D (amino_acid_mutation, Not assayed or wild type, cell growth assay) PMID:21300781
- gmh1 (alpha-1,2-galactosyltransferase Gmh1): gmh1::ura4+ (disruption, Not assayed or wild type, cell growth assay) PMID:9839953
- myp2: myp2delta (deletion, cell growth assay) PMID:20110347; myp2delta (deletion, cell growth assay) PMID:15743909; myp2-(1-1621) (partial_amino_acid_deletion, Not assayed or wild type, cell growth assay) PMID:30928696; 2 more
- mmi1: mmi1-(63-488) (partial_amino_acid_deletion, Not assayed or wild type, cell growth assay) PMID:32546512; mmi1-W372A (amino_acid_mutation, Not assayed or wild type, cell growth assay) PMID:32546512; mmi1-(31-488) (partial_amino_acid_deletion, Not assayed or wild type, cell growth assay) PMID:32546512; 1 more
- nbs1: nbs1-K45A (amino_acid_mutation, Not assayed or wild type, cell growth assay) PMID:19804756; nbs1-K76A (amino_acid_mutation, Not assayed or wild type, cell growth assay) PMID:19804756; ctp1:nbs1-FHA/BRCT1-delta (fusion_or_chimera, Not assayed or wild type, cell growth assay) PMID:19804756
- pnk1: pnk1delta (deletion, cell growth assay) PMID:28922417
- prs1: prs1-hmt2 (unknown, Not assayed or wild type, cell growth assay) PMID:29330317
- cdc45: sna41-928 (unknown, Not assayed or wild type, cell growth assay) PMID:15194812; sna41-goa1 (unknown, Not assayed or wild type, cell growth assay) PMID:21099360
- wsc1: wsc1delta (deletion, cell growth assay) PMID:23907979
- gef1: gef1delta (deletion, cell growth assay) PMID:26941334
- cnb1: cnb1delta (deletion, cell growth assay) PMID:15657058
- pht1 (histone H2A.Z-like protein Pht1): pht1delta (deletion, cell growth assay) PMID:28446597
- pib2: pib2deltatail (partial_amino_acid_deletion, Not assayed or wild type, cell growth assay) PMID:39010328; pib2deltaFYVE (partial_amino_acid_deletion, Not assayed or wild type, cell growth assay) PMID:39010328; pib2delta (deletion, cell growth assay) PMID:39010328
- snR91: snR91delta (deletion, cell growth assay) PMID:15716270
- lig4: lig4delta (deletion, cell growth assay) PMID:11226171
- mcm2 (MCM DNA helicase complex subunit Mcm2): mcm2-1 (amino_acid_mutation, Not assayed or wild type, cell growth assay) PMID:38285941; mcm2+ (wild_type, Overexpression, cell growth assay) PMID:9383050; mcm2-2 (amino_acid_mutation, Not assayed or wild type, cell growth assay) PMID:38285941
- psm3: psm3-K106N (amino_acid_mutation, Not assayed or wild type, cell growth assay) PMID:21300781; psm3-K105N (amino_acid_mutation, Not assayed or wild type, cell growth assay) PMID:21300781; psm3-K105R (amino_acid_mutation, Not assayed or wild type, cell growth assay) PMID:21300781; 3 more
- dsc2: dsc2delta (deletion, cell growth assay) PMID:25918164
- mks1: mks1(201-580) (partial_amino_acid_deletion, Not assayed or wild type, cell growth assay) PMID:38269097; mks1-WE534,535AA (amino_acid_mutation, Not assayed or wild type, cell growth assay) PMID:38269097; mks1delta (deletion, cell growth assay) PMID:38269097; 17 more
- rgs1: rgs1delta (deletion, cell growth assay) PMID:10417652
- siw14: siw14-C189S (amino_acid_mutation, Not assayed or wild type, cell growth assay) PMID:37772819; siw14delta (deletion, cell growth assay) PMID:38940614; siw14delta (deletion, cell growth assay) PMID:37772819
- maf1: maf1delta (deletion, cell growth assay) PMID:38269097
- cul4: cul4-2 (unknown, Not assayed or wild type, cell growth assay) PMID:16127433; cul4-1 (fusion_or_chimera, Not assayed or wild type, cell growth assay) PMID:16127433; cul4-3 (unknown, Not assayed or wild type, cell growth assay) PMID:16127433

Identifier: FYPO:0001357
Synonyms: vegetative population growth normal
Parent terms: is a normal cell population growth; is a vegetative cell population growth phenotype; is a viable vegetative cell population
Child terms with annotated genes: normal growth on ammonia nitrogen source (2); normal growth on proline nitrogen source (4); normal cell population growth at high temperature (142); normal growth on nickel cation (4); normal growth on lead ion (2); normal growth on bismuth (1); normal growth on methyl methanesulfonate (126); normal growth on mercaptoethanol (1); normal growth on sodium dodecyl sulfate (6); normal growth on ethanol (3); normal growth on sorbitol (52); normal growth on hydrogen peroxide (44); normal growth on hydroxyurea (136); normal growth on thiabendazole (101); normal growth during cellular response to UV (121); normal growth on mevastatin (1); normal growth on miconazole (24); normal growth on amphotericin B (19); normal growth on actinomycin D (2); normal growth on calcium (22); normal growth during cellular response to osmotic stress (40); normal growth on cisplatin (41); normal growth on dithiothreitol (6); normal growth on papulacandin B (4); normal growth on CCCP (1); normal growth on Gentian violet (1); normal growth on amiloride (1); normal growth on methylamine (1); normal growth on glucose carbon source (322); normal growth on fructose carbon source (2); normal growth on sucrose carbon source (3); normal growth on maltose carbon source (7); normal growth on cell wall-degrading enzymes (13); normal growth on cycloheximide (16); normal growth on cadmium (19); normal growth on staurosporine (8); normal growth on tert-butyl hydroperoxide (5); normal growth on diamide (6); normal growth on anisomycin (2); normal growth on glycerol carbon source (24); normal growth on erythromycin (1); normal growth on trichodermin (1); normal growth on antimycin A (21); normal growth on tetracycline (1); normal growth on chloramphenicol (1); normal growth during cellular response to freezing (3); normal growth on tacrolimus (10); normal growth on caffeine (32); normal growth on leptomycin B (2); normal growth on L-thialysine (1); normal growth on L-canavanine (11); normal growth on dipeptide nitrogen source (3); normal growth on tetrapeptide nitrogen source (2); normal growth on leucine nitrogen source (1); normal growth on glutathione (1); normal growth on carbendazim (19); normal growth on benomyl (3); normal growth on brefeldin A (2); normal growth on 4-nitroquinoline N-oxide (14); normal growth on camptothecin (90)
